GO term: G/T mismatch-specific thymine-DNA glycosylase activity
Species: Xenopus tropicalis
Database: Gene Ontology annotations
Description: Hydrolyzes mismatched double-stranded DNA and polynucleotides, releasing free thymine and leaving an apyrimidinic (AP) site.
Identifier: GO:0141016
Parent terms: is a pyrimidine-specific mismatch base pair DNA N-glycosylase activity
Aspect: molecular function
Evidence codes: IEA electronic annotation

Genes annotated directly (1):
- tdg (thymine DNA glycosylase): enables, IEA
